Organism: Xenopus laevis
Source: Alliance of Genome Resources disease annotations
Evidence codes: IEA electronic annotation

Associated genes (2):
- gclc.L (glutamate-cysteine ligase, catalytic subunit L homeolog): implicated via orthology, IEA based on GCLC (Hsa)
- gclc.S (glutamate-cysteine ligase, catalytic subunit S homeolog): implicated via orthology, IEA based on GCLC (Hsa)

Disease: congenital nonspherocytic hemolytic anemia 7
An amino acid metabolic disorder and a congenital nonspherocytic hemolytic anemia that is characterized by decreased levels of cellular glutathione and gamma-glutamylcysteine and hemolytic anemia that has material basis in homozygous or compound heterozygous mutation in the GCLC gene on chromosome 6p12.1.
Identifier: DOID:0111681
Synonyms: CNSHA7; gamma-glutamylcysteine synthetase deficiency; glutamate-cysteine ligase deficiency; hemolytic anemia due to gamma-glutamylcysteine synthetase deficiency
Parent terms: is a autosomal recessive disease; is a congenital nonspherocytic hemolytic anemia; is a amino acid metabolic disorder
